GO term: phosphatidylinositol phosphate phosphatase activity
Species: Rattus norvegicus
Database: Gene Ontology annotations
Description: Catalysis of the reaction: phosphatidylinositol phosphate(n) + H2O = phosphatidylinositol phosphate(n-1) + phosphate. This reaction is the removal of a phosphate group from a phosphatidylinositol phosphate.
Identifier: GO:0052866
Synonyms: phosphoinositide phosphatase activity
Parent terms: is a phosphatase activity
Child terms with annotated genes: phosphatidylinositol bisphosphate phosphatase activity (25); phosphatidylinositol trisphosphate phosphatase activity (14); phosphatidylinositol phosphate 5-phosphatase activity (14); phosphatidylinositol phosphate 4-phosphatase activity (9); phosphatidylinositol monophosphate phosphatase activity (14)
Aspect: molecular function
Evidence codes: IEA electronic annotation; ISO sequence orthology

Genes annotated directly (5):
- Mtmr7 (myotubularin related protein 7): enables, IEA
- Pten (phosphatase and tensin homolog): enables, ISO
- Mtmr2 (myotubularin related protein 2): enables, IEA; ISO
- Mtmr1 (myotubularin related protein 1): enables, IEA
- Synj1 (synaptojanin 1): enables, ISO

Further genes annotated to more specific terms (24):
- Sacm1l (SAC1 like phosphatidylinositide phosphatase)
- Inpp4b (inositol polyphosphate-4-phosphatase type II B)
- Inpp5j (inositol polyphosphate-5-phosphatase J)
- Mtmr4 (myotubularin related protein 4)
- Inpp4a (inositol polyphosphate-4-phosphatase type I A)
- Ptpmt1 (protein tyrosine phosphatase, mitochondrial 1)
- Inpp5f (inositol polyphosphate-5-phosphatase F)
- Pip4p2 (phosphatidylinositol-4,5-bisphosphate 4-phosphatase 2)
- Mtmr14 (myotubularin related protein 14)
- Inppl1 (inositol polyphosphate phosphatase-like 1)
- Mtmr6 (myotubularin related protein 6)
- Inpp5k (inositol polyphosphate-5-phosphatase K)
- Tpte2 (transmembrane phosphoinositide 3-phosphatase and tensin homolog 2)
- Inpp5e (inositol polyphosphate-5-phosphatase E)
- Ocrl (OCRL, inositol polyphosphate-5-phosphatase)
- Fig4 (FIG4 phosphoinositide 5-phosphatase)
- Plcd1 (phospholipase C, delta 1)
- Mtmr3 (myotubularin related protein 3)
- Mtm1 (myotubularin 1)
- Synj2 (synaptojanin 2)
- Ptprq (protein tyrosine phosphatase, receptor type, Q)
- Inpp5b (inositol polyphosphate-5-phosphatase B)
- Inpp5d (inositol polyphosphate-5-phosphatase D)
- Pip4p1 (phosphatidylinositol-4,5-bisphosphate 4-phosphatase 1)
